# PMC4677459-NIHMS65392-supplement-Dataset3.xlsx-HIF1A-Unnamed 1 HIF1A

Organism: Homo sapiens
Source: Enrichr library Rummagene transcription factors
Set type: gene sets mined from supplementary tables of open-access papers
Resource: https://rummagene.com/

Genes (67):
- ZNF469 (zinc finger protein 469)
- SLC2A4 (solute carrier family 2 member 4)
- HOXA4 (homeobox A4)
- PDK4 (pyruvate dehydrogenase kinase 4)
- VLDLR (very low density lipoprotein receptor)
- TCP11L2 (t-complex 11 like 2)
- SPAG4 (sperm associated antigen 4)
- KLF10 (KLF transcription factor 10)
- TCAF2 (TRPM8 channel associated factor 2)
- BAMBI (BMP and activin membrane bound inhibitor)
- SETD2 (SET domain containing 2, histone lysine methyltransferase)
- CYP1A1 (cytochrome P450 family 1 subfamily A member 1)
- SLC2A1 (solute carrier family 2 member 1)
- MAT2A (methionine adenosyltransferase 2A)
- P4HA2 (prolyl 4-hydroxylase subunit alpha 2)
- BTG2 (BTG anti-proliferation factor 2)
- TIPARP (TCDD inducible poly(ADP-ribose) polymerase)
- ARRDC3 (arrestin domain containing 3)
- CCN2 (cellular communication network factor 2)
- HIVEP2 (HIVEP zinc finger 2)
- ZNG1C (Zn regulated GTPase metalloprotein activator 1C)
- MMP2 (matrix metallopeptidase 2)
- PDK1 (pyruvate dehydrogenase kinase 1)
- CBS (cystathionine beta-synthase)
- PDE4A (phosphodiesterase 4A)
- R3HDM1 (R3H domain containing 1)
- TNFAIP2 (TNF alpha induced protein 2)
- ZNG1B (Zn regulated GTPase metalloprotein activator 1B)
- PLOD1 (procollagen-lysine,2-oxoglutarate 5-dioxygenase 1)
- PDE4D (phosphodiesterase 4D)
- CXCR4 (C-X-C motif chemokine receptor 4)
- ZNG1F (Zn regulated GTPase metalloprotein activator 1F)
- KLF8 (KLF transcription factor 8)
- DDB2 (damage specific DNA binding protein 2)
- CACNA1H (calcium voltage-gated channel subunit alpha1 H)
- AK3 (adenylate kinase 3)
- PNRC1 (proline rich nuclear receptor coactivator 1)
- NDRG1 (N-myc downstream regulated 1)
- BHLHE41 (basic helix-loop-helix family member e41)
- ANKRD37 (ankyrin repeat domain 37)
- ZFP14 (ZFP14 zinc finger protein)
- ABCC3 (ATP binding cassette subfamily C member 3)
- COXFA4L2 (cytochrome c oxidase hypoxia associated subunit FA4L2)
- TCAF2C (TRPM8 channel associated factor 2C)
- RNF183 (ring finger protein 183)
- EGLN3 (egl-9 family hypoxia inducible factor 3)
- PAH (phenylalanine hydroxylase)
- ZNG1A (Zn regulated GTPase metalloprotein activator 1A)
- BACE1 (beta-secretase 1)
- RPSA2 (ribosomal protein SA 2)
- HSPA1A (heat shock protein family A (Hsp70) member 1A)
- KANK1 (KN motif and ankyrin repeat domains 1)
- CD55 (CD55 molecule (Cromer blood group))
- HDAC2 (histone deacetylase 2)
- DDIT4 (DNA damage inducible transcript 4)
- CCL20 (C-C motif chemokine ligand 20)
- GTF2IRD2B (GTF2I repeat domain containing 2B)
- LSS (lanosterol synthase)
- TCEAL1 (transcription elongation factor A like 1)
- ADA (adenosine deaminase)
- RPSA (ribosomal protein SA)
- SLC8A1 (solute carrier family 8 member A1)
- GTF2IRD2 (GTF2I repeat domain containing 2)
- ZNG1E (Zn regulated GTPase metalloprotein activator 1E)
- TLE2 (TLE family member 2, transcriptional corepressor)
- FOXM1 (forkhead box M1)
- SULF1 (sulfatase 1)

Study: PMC4677459
